# social stress

Organism: Homo sapiens
Source: DisGeNET, all sources
Class: Mental or Behavioral Dysfunction

Score below 0.1, mostly text-mined (45):
BDNF, CRH, SLC6A4, POMC, NR3C1, IL6, OXTR, AMY1A, AMY1B, AMY1C, HCRT, MAOA, NR3C2, C1QL1, ADCY5, ALDH1A1, CACNA1C, COMT, CRHBP, CRHR1, CRP, FOSB, GPR35, GRIN2D, HTR2C,
IL1B, IDO1, GADD45B, S100B, SRF, CLDN5, TNF, TRPM2, VEGFA, TRPV1, KLF11, HDAC5, CDCA7L, CCNL1, NLRP3, LRRK2, LINC00880, SKA2, NPSR1, LINC02210-CRHR1

UMLS: C0871388
